Organism: Homo sapiens
Source: Harmonizome
Chemical-gene interactions curated from literature

E 4031: CRH, KCNE2, KCNH1, KCNH2
  A sulfonamide that has formula C21H27N3O3S. (Chemical Entities of Biological Interest Ontology, CHEBI_34732)
hibifolin: APP
Fluorescein-5-isothiocyanate: CD86
  The 5-isomer of fluorescein isothiocyanate. Acts as a fluorescent probe capable of being conjugated to tissue and proteins; used as a label in fluorescent antibody staining procedures as well as protein- and amino acid-binding techniques. (Chemical Entities of Biological Interest Ontology, CHEBI_37918)
n-dodecane: CXCL8, IL1A, IL6, POMC, TAC1, TNF
casiopeina II: CAT
adrenosterone: SLC22A2
  A 3-hydroxy steroid that has formula C19H24O3. (Chemical Entities of Biological Interest Ontology, CHEBI_2495)
mulberroside A: ABCB1, RELA
Phosphoadenosine Phosphosulfate: NAT2, NQO1, SULT1A1, SULT1A2, SULT1A3, SULT2A1
dimethylstilbestrol: SHBG
  A stilbenoid that has formula C16H16O2. (Chemical Entities of Biological Interest Ontology, CHEBI_34717)
NP00111: MAPK1, MAPK3
Lucanthone: CTSD
  A thioxanthen-9-one compound having a methyl substituent at the 1-position and a 2-[(diethylamino)ethyl]amino substituent at the 4-position. Formerly used for the treatment of schistosomiasis. It is a prodrug, being metabolised to hycanthone. (Chemical Entities of Biological Interest Ontology, CHEBI_51052)
deethylatrazine: POMC
  A chloro-1,3,5-triazine that is 6-chloro-1,3,5-triazine-2,4-diamine in which one of the hydrogens of the amino group is replaced by a propan-2-yl group. (Chemical Entities of Biological Interest Ontology, CHEBI_28212)
cobamamide: GSTP1
4-hydroxycyclophosphamide: CYP2B6, CYP2C9
  A phosphorodiamide that consists of 2-amino-1,3,2-oxazaphosphinan-4-ol 2-oxide having two 2-chloroethyl groups attached to the exocyclic nitrogen. (Chemical Entities of Biological Interest Ontology, CHEBI_1864)
ethafluralin: NR1I2
Methyldopa: COMT, GSTA1, GSTM1, GSTP1, PRL, REN
SCH 14988: CSF3
SB 210661: ALDH1A2
Chlorophyllides: GSTA3, GSTP1
  Chlorophylls lacking the terpenoid side chain such as phytyl or farnesyl. (Chemical Entities of Biological Interest Ontology, CHEBI_38206)
Clindamycin: CYP3A4
  A carbohydrate-containing antibiotic that is the semisynthetic derivative of lincomycin, a natural antibiotic. (Chemical Entities of Biological Interest Ontology, CHEBI_3745)
vestitol: CYP3A4
Quinuclidinyl Benzilate: CHRM1, CHRM2, CHRM3, CHRM4, CHRM5
aceanthrylene: AHR
  An ortho- and peri-fused polycyclic arene that has formula C16H10. (Chemical Entities of Biological Interest Ontology, CHEBI_33086)
clivorine: BCL2L1, CASP3, CASP9, CYCS, EGF
SK&F 104856: ADRA1D
BVT116429: ADIPOQ
Foropafant: CCL2, CXCL8, ITGAM, PAFAH1B1, SELP
emtricitabine: ALB, DCK
ponkoranol: MGAM
Carcinogens: CYP2A6
  A role played by a chemical compound which is known to induce a process of carcinogenesis by corrupting normal cellular pathways, leading to the acquistion of tumoral capabilities. (Chemical Entities of Biological Interest Ontology, CHEBI_50903)

Collection: CTD Gene-Chemical Interactions
